TG(22:4(7Z,10Z,13Z,16Z)/14:0/18:3(9Z,12Z,15Z))
Homo sapiens, Harmonizome dataset HMDB Metabolites of Enzymes

Link: http://www.hmdb.ca/metabolites/HMDB54642
Set type: metabolite
Association: protein-metabolite associations by manual literature curation
Measurement: association by literature curation

Genes (34):
- PNLIPRP1 (pancreatic lipase related protein 1)
- PLB1 (phospholipase B1)
- DGAT2 (diacylglycerol O-acyltransferase 2)
- APOA4 (apolipoprotein A4)
- MTTP (microsomal triglyceride transfer protein)
- APOB (apolipoprotein B)
- PNPLA3 (patatin like domain 3, 1-acylglycerol-3-phosphate O-acyltransferase)
- PNLIPRP2 (pancreatic lipase related protein 2 (gene/pseudogene))
- LIPG (lipase G, endothelial type)
- MOGAT2 (monoacylglycerol O-acyltransferase 2)
- LIPE (lipase E, hormone sensitive type)
- MGLL (monoglyceride lipase)
- CD36 (CD36 molecule (CD36 blood group))
- LIPC (lipase C, hepatic type)
- P4HB (prolyl 4-hydroxylase subunit beta)
- PNPLA4 (patatin like domain 4, phospholipase and triacylglycerol lipase)
- APOA1 (apolipoprotein A1)
- DGAT1 (diacylglycerol O-acyltransferase 1)
- CETP (cholesteryl ester transfer protein)
- CPT1A (carnitine palmitoyltransferase 1A)
- CPT1B (carnitine palmitoyltransferase 1B)
- CES1 (carboxylesterase 1)
- MOGAT3 (monoacylglycerol O-acyltransferase 3)
- APOA5 (apolipoprotein A5)
- MOGAT1 (monoacylglycerol O-acyltransferase 1)
- LPL (lipoprotein lipase)
- CPT2 (carnitine palmitoyltransferase 2)
- LIPA (lipase A, lysosomal acid type)
- CEL (carboxyl ester lipase)
- APOE (apolipoprotein E)
- PNLIP (pancreatic lipase)
- LIPF (lipase F, gastric type)
- APOC3 (apolipoprotein C3)
- SLC27A1 (solute carrier family 27 member 1)
